olfactory bulb interneuron development
Sus scrofa, Gene Ontology annotations

The process whose specific outcome is the progression of an interneuron residing in the olfactory bulb, from its initial commitment, to the fully functional differentiated cell.

Identifier: GO:0021891
Parent terms: is a central nervous system neuron development; part of olfactory bulb interneuron differentiation
Child terms with annotated genes: postnatal olfactory bulb interneuron migration (2)
Aspect: biological process
Evidence codes: IEA electronic annotation

Genes annotated directly (2):
- ROBO2 (roundabout guidance receptor 2): involved in, IEA
- WNT5A (Wnt family member 5A): involved in, IEA

Further genes annotated to more specific terms (2):
ROBO1, SLIT2
